# viable branched, elongated vegetative cell

Organism: Schizosaccharomyces pombe
Source: PomBase single-locus phenotype annotations

A cell morphology phenotype observed in the vegetative growth phase of the life cycle in which a cell is viable, branched, septated, and elongated.

Genes whose perturbation gives this phenotype (17):
- ace2 (DNA-binding transcription factor Ace2): ace2delta (deletion, microscopy) PMID:15194814
- alp11 (tubulin-specific chaperone cofactor B): alp11-1-118 (partial_amino_acid_deletion, Not assayed or wild type, microscopy) PMID:10905343
- ask1 (DASH complex subunit Ask1): ask1delta (deletion, microscopy) PMID:23697806
- cdc8 (tropomyosin): cdc8-27 (amino_acid_mutation, Not assayed or wild type, microscopy) PMID:11952834; cdc8-27 (amino_acid_mutation, Not assayed or wild type, microscopy) PMID:20705466; cdc8-F41 (amino_acid_mutation, Not assayed or wild type, microscopy) PMID:11952834; 1 more
- kgd1 (alpha-ketoglutarate dehydrogenase): kgd1delta (deletion, microscopy) PMID:15797925
- mal3 (microtubule-binding protein Mal3): mal3delta (deletion, microscopy) PMID:9348288
- mcl1 (DNA polymerase alpha accessory factor Mcl1): mcl1delta (deletion, microscopy) PMID:23697806
- med20 (mediator complex subunit Med20): med20delta (deletion, microscopy) PMID:23697806
- mid2 (septin ring organizing protein): mid2delta (deletion, microscopy) PMID:23697806
- naa25 (NatB N-acetyltransferase complex regulatory subunit Naa25): naa25delta (deletion, microscopy) PMID:20807799
- pmk1 (MAP kinase Pmk1): pmk1+ (wild_type, Overexpression, microscopy) PMID:9135147
- prp2 (U2 small nuclear RNA auxiliary factor small subunit, U2AF-59): prp2deltaP139-P189 (partial_amino_acid_deletion, Not assayed or wild type, microscopy) PMID:15548596
- sep1 (DNA-binding forkhead transcription factor Sep1): sep1delta (deletion, microscopy) PMID:23697806
- spt20 (SAGA complex subunit Spt20): spt20delta (deletion, microscopy) PMID:23697806
- spt8 (SAGA complex subunit Spt8): spt8delta (deletion, microscopy) PMID:23697806
- tef102 (translation elongation factor EF-1 alpha Ef1a-b): tef102+ (wild_type, Overexpression, microscopy) PMID:10526238
- uaf2 (U2 auxiliary factor small subunit Uaf2): uaf2-C157S,C163S,H167I (amino_acid_mutation, Not assayed or wild type, microscopy) PMID:15548596

Further genes annotated to more specific terms (8):
act1, ase1, imp2, med18, mms19, pck1, pom1, ppb1

Identifier: FYPO:0002459
Synonyms: viable branched cell during vegetative growth; viable branched elongated vegetative cell; viable branched vegetative cell; viable branched, elongated cell during vegetative growth; viable branched, elongated, septated cell; viable branched, long, septated cell
Parent terms: is a viable elongated vegetative cell; is a branched, elongated, septated cell
Child terms with annotated genes: viable branched, curved, elongated vegetative cell (4); viable branched, elongated, multiseptate vegetative cell (7); branched, elongated cell with branch forming adjacent to septum (1)
